gap junction hemi-channel activity
Danio rerio, ZFIN single-gene phenotypes, by affected structure or process

A wide pore channel activity that enables the transport of a solute across a membrane via a gap junction hemi-channel. Two gap junction hemi-channels coupled together form a complete gap junction.

Identifier: GO:0055077
Synonyms: connexon channel activity
Parent terms: is a wide pore channel activity; part of gap junction channel activity
Aspect: molecular function

Genes whose perturbation gives this phenotype (1):
- gja9a (gap junction protein alpha 9a): (process quality) gja9a<hu1795/hu1795> ZDB-PUB-110811-5
